Relations of Homo sapiens FAM229B in curated interaction databases, through Pathway Commons

FAM229B interacts with TSSK1B (IntAct/BioGRID) [PMID 32296183, 32707033]; TSSK2 (IntAct/BioGRID) [PMID 32296183].